Phenotype: small gonad
Species: Mus musculus
Database: Mouse Genome Informatics, Mammalian Phenotype annotations of single-gene genotypes
Description: reduced size of the testis or the ovary
Identifier: MP:0001116
Synonyms: decreased gonad size; reduced gonad size
Parent terms: is a abnormal primary sex determination
Child terms with annotated genes: small ovary (175); small testis (798)
Further genes annotated only to more specific terms: 841

Genes whose perturbation gives this phenotype (26):
- Alms1 (ALMS1, centrosome and basal body associated): Alms1<Gt(XH152)Byg>/Alms1<Gt(XH152)Byg> PMID:16000322; Alms1<bbb>/Alms1<bbb>
- at (atrichosis): at/at
- Dnmt3l (DNA methyltransferase 3-like): Dnmt3l<tm1Scot>/Dnmt3l<tm1Scot> PMID:15753313
- Fanca (Fanconi anemia, complementation group A): Fanca<tm1Faw>/Fanca<tm1Faw> PMID:10915769
- Fanci (Fanconi anemia, complementation group I): Fanci<tm1.1Itl>/Fanci<tm1.1Itl> PMID:31219578
- Foxc1 (forkhead box C1): Foxc1<tm1Blh>/Foxc1<tm1Blh> PMID:16412416
- Foxp3 (forkhead box P3): Foxp3<sf>/Y; Foxp3<sf>/Y PMID:2320565
- Gnrhr (gonadotropin releasing hormone receptor): Gnrhr<hh>/Gnrhr<hh> PMID:15625238; Gnrhr<tm2.1(GNRHR)Djb>/Gnrhr<tm2.1(GNRHR)Djb> PMID:34939930
- Kiss1r (KISS1 receptor): Kiss1r<tm1Coll>/Kiss1r<tm1Coll> PMID:14573733; Kiss1r<tm1.1Lex>/Kiss1r<tm1.1Lex> PMID:22067321
- Lhb (luteinizing hormone beta): Lhb<tm1Kmr>/Lhb<tm1Kmr> PMID:15569941
- Lmna (lamin A): Lmna<tm2Stw>/Lmna<tm2Stw> PMID:12748643
- Mad2l2 (MAD2 mitotic arrest deficient-like 2): Mad2l2<tm1.1Mpz>/Mad2l2<tm1.1Mpz> PMID:24009519
- Mcph1 (microcephaly, primary autosomal recessive 1): Mcph1<tm1a(EUCOMM)Wtsi>/Mcph1<tm1a(EUCOMM)Wtsi> PMID:24652767
- Nanos3 (nanos C2HC-type zinc finger 3): Nanos3<tm1Ysa>/Nanos3<tm1Ysa> PMID:12947200
- Nedd4 (neural precursor cell expressed, developmentally down-regulated 4): Nedd4<Gt(XA209)Byg>/Nedd4<Gt(XA209)Byg> PMID:35075134
- Nhlh2 (nescient helix loop helix 2): Nhlh2<tm1Irk>/Nhlh2<tm1Irk> PMID:9090387
- Nr5a1 (nuclear receptor subfamily 5, group A, member 1): Nr5a1<em1Kemi>/Nr5a1<em1Kemi> PMID:27833742
- Poc1a (POC1 centriolar protein A): Poc1a<cha>/Poc1a<cha> PMID:15177549
- Prop1 (paired like homeodomain factor 1): Prop1<tm1Sac>/Prop1<tm1Sac> PMID:15459176
- Rdh10 (retinol dehydrogenase 10 (all-trans)): Rdh10<trex>/Rdh10<trex> PMID:17473173
- Tcf21 (transcription factor 21): Tcf21<tm1Jrt>/Tcf21<tm1Jrt> PMID:15289436
- Trim37 (tripartite motif-containing 37): Trim37<Gt(RRO307)Byg>/Trim37<Gt(RRO307)Byg> PMID:27044324
- Trip13 (thyroid hormone receptor interactor 13): Trip13<Gt(RRB047)Byg>/Trip13<Gt(RRB047)Byg> PMID:17696610
- Trp53 (transformation related protein 53): Trp53<tm1.1Tldo>/Trp53<tm1.1Tldo> PMID:23770245
- ww1: ww1/ww1 PMID:12955145
- ww2: ww2/ww2 PMID:12955145
